# Zeb2os

Organism: Mus musculus
Source: miEAA, miRTarBase mature

microRNAs (7):
mmu-miR-466m-3p, mmu-miR-466i-3p, mmu-miR-466f-3p, mmu-miR-362-3p, mmu-miR-466q, mmu-miR-466o-3p, mmu-miR-329-3p
